# Natural killer cell, Lung, Non-small cell lung cancer

Organism: Homo sapiens
Source: CellMarker 2.0
Tissue: Lung
Condition: Non-small cell lung cancer

Marker genes (1):
- NCR1 (natural cytotoxicity triggering receptor 1): experiment (PMID 34339045)

Cell Ontology: CL:0000623
Papers: Infiltration of NK and plasma cells is associated with a distinct immune subset in non-small cell lung cancer. The Journal of pathology 2021 (PMID 34339045)
